Lateral preoptic area
Mus musculus, Enrichr library Allen Brain Atlas

Set type: genes expressed above or below the brain average in a brain structure
Resource: http://www.brain-map.org/

Up-regulated or higher (301):
Aamp, Adamts18, Adgrf4, Adora2a, Ahsg, Aldh1l2, Aldoc, Alg2, Alppl2, Amacr, Amhr2, Ankk1, Ap4m1, Hap1, Apln, Appbp2, Aqp2, Arf6, Arl10, Arl6, Armcx3, Ascl1, Aspn, Atp11b, Avil,
Avp, B3gnt8, Baiap3, Bicdl2, Bik, Blcap, Boll, C10ORF10, C19ORF47, C1ORF174, C1ql4, C6ORF211, Cabyr, Cacna2d2, Calhm4, Capn13, Cartpt, Cbx5, Ccn4, Ccnb1, Cct6b, Cd163, Cd200r1, Cd5, Cd8b1,
Cd99l2, Cdkn2c, Cebpe, Cenph, Cep192, Chrna10, Chrna2, Cldn22, Clec4g, Cln3, Cmtm7, Col9a2, Coq8b, Scp2, Cwc15, Cyth2, D2hgdh, Dapk2, Dclre1b, Dcxr, Ddx52, Dedd2, Dennd10, Dlx6, Drd3,
Eaf2, Ebf4, Ecel1, Edn1, Elfn1, Emx1, Eno4, Epm2aip1, Eppin, Eps8l1, Epx, Ern1, Esr1, Ezr, Fabp1, Fam53a, Fasl, Fbxl4, Fgd6, Fgf6, Fhl1, Fpgs, Frg1, Frmpd2, Fstl5,
Fxyd4, Fxyd6, Gabrg1, Gabrq, Gad1, Gad2, Gal, Galr1, Gbp4, Gbx1, Gjd4, Glt6d1, Gnai2, Gnai3, Gnmt, Gnrh1, Gpatch2, Gpc3, Gpn3, Gpr149, Gpr62, Gpr83, Gpr88, Grb10, Grik1,
Gsta3, Gtf3c5, Ngb, Guca2a, H2ac15, Haus4, Heatr6, Hoxa10, Hoxb8, Hpse2, Hsd17b2, Hspb8, Idh1, Ifit1bl2, Igbp1, Il17b, Insrr, Insyn2a, Iscu, Itih3, Kat14, KIAA1024L, Kif18a, Kiss1r, Klhl5,
Klk10, Kprp, Krt84, Lhx6, Lmo1, Lmod3, LOC101929469, LOC81691, Lpar5, Lrrc55, Magel2, Mef2a, Mesd, Mest, Mettl1, Mettl21a, Mettl22, Mgat1, Mpg, Mpo, Mrpl46, Msx2, Mttp, Myl6b, Mypn,
Mzf1, Ndn, Nenf, Nfkbiz, Ngfr, Nlrc5, Nnat, Npl, Nr2c1, Nr2f2, Nrp2, Nrsn2, Nt5c1b, Ntrk1, Nts, Nudcd2, Nupr1, Ocm, Oprd1, Or51a7, Oxt, P3h3, Pacrgl, Pafah2, Pah,
Pak3, Papolb, Parp8, Pbx1, Pcdh8, Pde10a, Pdia2, Pdyn, Pebp4, Peg10, Pex7, Phospho2, Pla2g3, Pla2g4f, Plac1, Pnoc, Podxl2, Pola1, Psapl1, Ptpn13, Rbbp6, Rbmx2, Rbpms, Reg4, Rftn1,
Rgs10, Rgs18, Rgs9, Rps21, Rubcnl, Rxfp3, S100pbp, S1pr3, Sack1b, Scara5, Sdk1, Sec22a, Sema3c, Sgcd, Sh3yl1, Sigirr, Slc10a4, Slc13a1, Slc15a2, Slc17a2, Slc18a3, Slc25a24, Slc25a32, Slc25a34, Slc32a1,
Slc39a2, Slc3a1, Slc5a2, Slc6a1, Snx20, Spag11b, Spata9, Spcs2, Ssbp4, Sstr1, Syde2, Syt15, Syt4, Tac2, Tacr3, Tars1, Tbc1d16, Tbx2, Tcea1, Tcerg1l, Tex22, Tfap2e, Thsd7b, Tifa, Tlx2,
Tmem144, Tmem161b, Tmem176a, Tmem183a, Tmem38b, Tmem86a, Tpo, Trh, Trim50, Trim55, Trp73, Twsg1, Tyrp1, Ube2l6, Ufsp1, Ugt3a1, Ung, Usp11, Vat1, Vwa5a, Wdpcp, Wfdc9, Wsb1, Zcchc12, ZNF444,
ZNF483

Down-regulated or lower (300):
Tmem44, Cxcl3, Akap13, Kif26b, Ssna1, Bbs1, Katnb1, Foxk2, Otop2, Mtch2, Zbtb4, Pygo2, Urb1, Psmd9, Nuak2, Slc11a1, Galnt9, Slu7, Zfp652, Kif1c, Kansl1l, Wrap53, Mier3, C11ORF87, Man2a1,
Timm10, Taf2, Gpr135, Mettl13, Chlsn, Ube3c, Klhl26, Adora1, Gtf2h5, Terf2, Tubd1, Sh3pxd2a, Purg, Irag2, Larp6, Snf8, Zfp609, Hdac9, Sgpl1, Ercc5, Tmem150c, Gpr108, Fbxo11, C4ORF50, C18ORF54,
Parg, Ubxn11, Rab10, Dars1, Arpc2, Bmal1, Ptk7, Mapkapk3, Erf, Rb1, Ide, Rpa1, Camta2, Scrt2, Celsr1, Ube2g1, Glrx3, Plaa, ZNF180, Dand5, Gpr151, Agbl4, Nup133, Dhx37, Mon1a,
Nol10, Inpp4a, Zfp142, ZNF266, Zdhhc16, Ak8, Ptpra, Pparg, Pias3, Zfp473, Fjx1, Smg6, Msl1, Ap1g2, Phf20, Kcnk1, Syncrip, Atg9a, Fgf13, Rnf222, Ppfia1, Brf1, Chm, Uba3, Ell2,
Septin7, Rad52, Uevld, Kcnq2, Brsk2, Rpgrip1, Csnk1g3, Fmo3, Fundc1, Psd4, Helb, Cibar1, Zfp2, St3gal6, Atp9b, Stap2, Rbl2, Mxd1, Elp4, Lamtor3, Patj, Snap23, Faah, Nphp4, Raver2,
Eif1ax, Igf1r, Ddx49, C11ORF97, Nox1, Clock, Trmu, Preb, OR51T1, Rpusd3, Gramd2a, Dio2, Suds3, Clgn, Supv3l1, Med12, Lrig2, Them4, Mrps34, Glud1, Rnf217, Rgs19, Usp48, Mapkapk2, Adamtsl2,
Rassf6, Mark1, Adcy4, Fpgt, Tmprss4, Cnst, Zmat3, Phf7, Ncbp2, Myb, Smad1, Dolk, Cr1l, Rbfa, Hdhd3, Ehd3, Sack1h, Orai2, C2ORF72, Gprc6a, Szt2, Zfp128, Scin, Ruvbl1, Hecw1,
Col27a1, Spire1, Septin5, Npvf, Mipol1, LOC100652824, Abcb8, Hemk2, Isca2, Ncapd3, Rwdd4a, Mafg, Rhoj, Spred2, Nlrp10, Agap3, Ogfrl1, Rwdd1, Lrrfip1, Sae1, Kctd3, Bag5, Rpp14, Cpeb1, Ppm1b,
Gfod1, Atp4a, Lipf, Ppard, Shox2, Laptm4a, Arl8b, Plxdc1, Scrn3, ZNF665, Rims4, Mbtd1, Spata20, Gbf1, Ifngr1, Dok4, Stard10, Tmem150b, Mllt6, Ralgapa1, Ripk2, Aard, Adamtsl4, Tnks2, Exoc8,
Wdtc1, Apbb2, Kpna1, Tspan12, Sv2b, Sclt1, Vps13a, Tbc1d12, Eaf1, Pus7l, Polr2a, Rnf166, Pid1, Qrich2, Otog, Gnb5, Wwp1, Lig3, Csnk1d, Cpd, Mix23, Allc, Inhbb, Asb5, Ostn,
Rora, Kcnj3, Med24, Tlk1, Mapk13, Coil, Slc38a12, Eml1, Appl1, Gspt1, Zfc3h1, Eif2b3, Tfap2a, Hexa, Kyat3, Zfp407, Atp6v0a1, ZNF567, Stag1, Dhrs9, Gramd1b, Tbc1d1, Glrx5, Krt73, Tmem216,
ZNF395, Ube4b, Polr1c, Coxfa4l2, Mtf2, Dcps, Map2k2, Vps25, Tomm22, Vgll4, Ttll7, Vax2, Zfp639, Pclo, Arl6ip4, Slc16a6, Mthfsd, Cbx8, Ndufa3, Dlgap3, Bin3, B3gat3, Rbm41, Wdr82, Ndst2
